Organism: Homo sapiens
Source: Harmonizome dataset DISEASES Text-mining Gene-Disease Association Evidence Scores
Set type: disease
Association: gene-disease associations from automated text-mining of biomedical literature
Measurement: association by text-mining

Genes (9):
- AXL (AXL receptor tyrosine kinase)
- MAGEA3 (MAGE family member A3)
- CYP2B6 (cytochrome P450 family 2 subfamily B member 6)
- F8 (coagulation factor VIII)
- TMTC1 (transmembrane O-mannosyltransferase targeting cadherins 1)
- PLAU (plasminogen activator, urokinase)
- SMUG1 (single-strand-selective monofunctional uracil-DNA glycosylase 1)
- F3 (coagulation factor III, tissue factor)
- F2 (coagulation factor II, thrombin)

Gene set: femoral neuropathy
